Relations of Homo sapiens C7 in MSigDB transcription factor motif sets, through Pathway Commons

C7 has its expression controlled by HAND1; HSF1; MYOD1; PITX2; REPIN1; STAT5A; STAT5B.